Organism: Mus musculus
Source: miEAA, miRTarBase mature

microRNAs (1):
- mmu-miR-181a-5p

microRNA set: Slc50a1
